Phenotype: absent stomach
Species: Xenopus laevis
Database: Xenbase phenotype annotations
Description: Absence of stomach.
Identifier: XPO:0125518
Synonyms: missing stomach

Genes whose perturbation gives this phenotype (2):
- fzd7.S (frizzled class receptor 7 S homeolog): morpholino injection PMID:23562607
- fzd7.L (frizzled class receptor 7 L homeolog): morpholino injection PMID:23562607
